dramatically
Homo sapiens, Harmonizome dataset GeneRIF Biological Term Annotations

Set type: biological term
Association: gene-biological term associations from literature-supported statements describing functions of genes
Measurement: association by literature curation

Genes (282):
ABCA1, ABCB1, ABCG2, AGO2, AGRN, AGTR1, AKR1B1, AKT1, ALDH1B1, AMH, APOE, APP, AR, ATXN3, B2M, BATF, BCL2, BEST1, BMP2, BMP3, BMP7, BRAF, BRD4, BRMS1, C2,
CA2, CAPG, CAV1, CBX4, CCL11, CCL2, CCL20, CCL24, CCNT1, CD209, CD3D, CD3G, CD93, CDH1, CDH2, CDK6, CDK9, CDKN1A, CDKN2D, CEBPA, CFB, CFTR, CHEK2, CNR2, COL12A1,
CR1, CREB1, CREBBP, CRIPTO, CRYAB, CRYGD, CTLA4, CTNNB1, CX3CR1, CXCL13, CXCL8, CYB5A, CYGB, CYTH2, DCK, DDX5, DHCR24, DMD, EBI3, EFEMP2, EGF, EIF3I, EIF4B, EIF4EBP1, ENPP1,
ENPP3, EP300, ERCC1, ESR2, ETV6, ETV7, F3, F8, FABP6, FBLN2, FECH, FGF1, FGF2, FST, FUT3, GABARAP, GATA1, GCG, GDNF, GHRL, GJA1, GLTP, GNA15, GNAS, GNE,
GNL3, GSK3B, GTF3C1, GTSE1, GUSB, H3C14, HCAR2, HCST, HDAC1, HGF, HNF4A, HPSE, HRAS, HSPG2, HTR3A, HTR3B, HTT, IDH1, IDH2, IFNG, IGHE, IL11, IL12A, IL15, IL1B,
IL1RAPL1, IL22RA1, IL6, INS, IRF4, IRS1, IRS2, JAG1, KAT2A, KCNH2, KIR2DS3, KISS1R, KIT, KL, LAIR1, LCAT, LDOC1, LGR4, LIMK1, LMNA, LMNB1, LMX1B, LPA, LRIG1, LRRC8A,
MAPK1, MAPK14, MAPT, MC1R, MCL1, MCOLN1, MDM4, MED14, MIR132, MIR137, MIR148A, MIR21, MMP11, MMP14, MMP2, MMP9, MPO, MTOR, MUC1, MVP, MYL2, MYO1A, MYO1B, MYO1C, NCOA3,
NDRG4, NEDD4L, NF1, NFE2L2, NKX2-2, NOS2, NOTCH1, NPM3, NR1H2, NR1H3, NT5E, NUCB2, NUCLEOLIN, NUP98, PAG1, PAH, PAK1, PAPPA, PAPPA2, PAWR, PDCD1, PDLIM4, PIAS1, PIK3CA, PNKD,
POU5F1, PPARA, PPARD, PPARG, PPP2CA, PRDX3, PRKAR1A, PRKN, PROCR, PROM1, PRRT2, PTEN, PTGS2, PTK2, PTPN1, PTPRM, RB1, RECQL5, RELA, RETREG1, RHOB, RNASEH1, RUNX1, RUNX1T1, RXRA,
S100A4, S100A8, S100A9, S100B, SCN2A, SCN3B, SEC62, SELPLG, SERPINE2, SFN, SFTPA1, SHH, SIRT2, SLAMF1, SLC2A5, SMAD2, SMAD4, SNX12, SOD2, SORD, SP1, SPP1, SRC, SRP19, STAT1,
STAT3, STIM1, STX4, SUMO1, TAGLN, TBX21, TDG, THBD, THBS1, TLR2, TLR4, TNC, TNF, TNFRSF10A, TNFRSF10B, TNFRSF19, TNFSF10, TNFSF13B, TP53, TP63, TPI1, TRAF3, TRPA1, TTPA, TTR,
TYROBP, UGT2B17, VEGFA, XPA, XRCC5, ZEB1, ZNF148
